Gene set: Choreoacanthocytosis
Species: Homo sapiens
Database: Enrichr library Rare Diseases AutoRIF ARCHS4 Predictions
Set type: genes associated with a disease
Resource: https://amp.pharm.mssm.edu/geneshot/

Genes (200):
CHMP4B, TMEM127, PIK3AP1, ELL, PICALM, TCIRG1, NCF1B, NBEAL2, PIK3R5, TPCN1, USF2, HLA-A, PLEKHO1, SMAP2, PPP1R18, PSAP, ZNF710, THEMIS2, PTPN6, NCF2, NCOA4, STK40, ITGAX, LILRB2, TNFSF13,
GAK, STAT6, OAZ1, TFEB, PACSIN2, FMNL1, OGFRL1, DNM2, NPL, IFI30, CTSS, IRF5, TLR2, TRPM2, AOAH, ELF4, TYK2, TGFB1, TYMP, TPP1, CD68, PTAFR, NLRC4, DENND4B, CREG1,
TOM1, GAS7, GAA, ADAM8, ACSL1, AQP9, CEBPB, CCR1, GRINA, SLC6A6, PBX2, RELT, NCKAP1L, PLEKHO2, HCLS1, ARHGEF11, EHBP1L1, LAPTM5, NUCB1, SIRPA, PLCB2, TNIP1, CYTH1, LRRC25, RPS6KA1,
GRK6, CTSZ, APOBR, LILRB3, NCF1C, IGF2R, IL17RA, STXBP2, MINK1, TNFRSF1B, MPEG1, TLR8, CYBA, CD14, VASP, RAB35, CYTH4, CTDSP1, TRAPPC14, SUN2, UPF1, RAPGEF1, CHST15, GNAI2, STX11,
IQSEC1, TLN1, PPP6R1, CSK, MAPKAPK2, DGKZ, TYROBP, OSCAR, ARAP1, RHOG, HK3, CLCN7, ALOX5, PTPRJ, ITGAM, WAS, NOD2, MAN2B1, TLR4, SBNO2, AMPD3, CSF1R, LITAF, PPP1R9B, SIGLEC9,
PRKCD, DOCK2, ARHGEF2, FGR, EHD1, SQOR, WDR81, CSF2RB, CYBB, RIN3, LYN, ABTB1, NRROS, GRN, WBP2, FCGRT, MOB3C, UNC13D, ATXN7L3, ANXA11, AP5B1, FERMT3, TNFRSF14, PLEKHM2, SLC66A2,
PPP3R1, MAP2K3, MYO1G, LCP1, MGAT1, PTK2B, EMILIN2, WDTC1, TRIM25, SIPA1, KCNAB2, GMIP, KLF13, SH3BP1, ARHGAP27, HCK, CD4, LGALS9, SPI1, IFNGR2, EFHD2, PPM1M, TBXAS1, NFAM1, NADK,
IL6R, ARHGAP30, GRK2, UNC93B1, MYO1F, CHST11, OGFR, ABR, MAP3K3, ARHGAP4, MYO9B, PILRA, RXRA, NINJ1, MPP1, TMBIM1, SLC15A3, DOK3, PNPLA6, C5AR1, BCL3, VSIR, FOXO4, ARRB2, GPSM3
